# IFI30

Organism: Homo sapiens
Source: Enrichr library BioPlex 2017
Set type: proteins that physically interact with the named protein or belong to its complex
Resource: http://bioplex.hms.harvard.edu/

Genes (23):
ARL4D, BRCA1, DAPK1, DEFB104A, DEPDC1B, EOGT, FAM120A, GTPBP2, LLGL2, MRPS7, NEU4, NPTX1, PABIR2, PLB1, PRC1, SLX4IP, TIMP3, TJP1, TJP2, TRIM68, TTC31, UBE3B, USP46
